Organism: Drosophila melanogaster
Source: Gene Ontology annotations
Aspect: molecular function
Evidence codes: IBA biological aspect of ancestor; IC inferred by curator; IDA direct assay; IEA electronic annotation; IMP mutant phenotype; ISM sequence model; ISS sequence or structural similarity

Genes annotated directly (23):
- CG10477 (uncharacterized protein): enables, ISM PMID:12568721
- CG11110 (uncharacterized protein): enables, IBA; IEA
- CG9631 (uncharacterized protein): enables, ISM PMID:12568721
- CG9649 (uncharacterized protein): enables, ISM PMID:12568721
- hh (hedgehog): enables, ISS
- JMJD7 (Jumonji domain containing 7): enables, IBA
- Jon25Bi (Jonah 25Bi): enables, ISM PMID:12568721
- Jon25Biii (Jonah 25Biii): enables, ISM PMID:12568721
- Jon65Aiii (Jonah 65Aiii): enables, ISM PMID:12568721
- Jon66Ci (Jonah 66Ci): enables, ISM PMID:12568721
- Jon99Ci (Jonah 99Ci): enables, ISM PMID:12568721
- Jon99Fii (Jonah 99Fii): enables, ISM PMID:12568721
- Mmp2 (Matrix metalloproteinase 2): enables, IDA (has input dlp; negatively regulates canonical Wnt signaling pathway) PMID:25267296
- MP1 (Melanization Protease 1): enables, IMP PMID:26843333
- Nep2 (Neprilysin 2): enables, IDA PMID:15554877
- Nep4 (Neprilysin 4): enables, IDA PMID:19880729; IDA PMID:35906206; IDA PMID:41274942
- Prosbeta1 (Proteasome beta1 subunit): enables, IC PMID:14652013; ISS; IBA
- Prosbeta2 (Proteasome beta2 subunit): enables, IC PMID:14652013; ISS; IBA
- Prosbeta5 (Proteasome beta5 subunit): enables, IC PMID:14652013; ISS; IBA
- Psn (Presenilin): enables, IMP PMID:15105831; IDA (has input N; part of Notch receptor processing; part of Notch signaling pathway) PMID:15611340; IMP (part of Notch receptor processing, ligand-dependent; has input N) PMID:20421416; IDA PMID:28495961; 1 more
- rho-7 (rhomboid-7): enables, IMP PMID:19048081
- Semp1 (Seminal metalloprotease-1): enables, IMP PMID:17116868
- Tasp1 (Taspase 1): enables, IDA PMID:17698583

Genes annotated directly: enables, IEA (28):
- CG5255 (uncharacterized protein)
- CG7573 (uncharacterized protein)
- SPE (Spatzle-Processing Enzyme)
- zetaTry (zetaTrypsin)
- Sras (severas)
- ste24c (ste24c prenyl protease type I)
- ste24b (ste24b prenyl protease type I)
- CG17477 (uncharacterized protein)
- CG17475 (uncharacterized protein)
- CG12951 (uncharacterized protein)
- CG31267 (uncharacterized protein)
- CG17239 (uncharacterized protein)
- CG31269 (uncharacterized protein)
- CG32808 (uncharacterized protein)
- CG5246 (uncharacterized protein)
- iotaTry (iotaTrypsin)
- CG31265 (uncharacterized protein)
- CG11670 (uncharacterized protein)
- kappaTry (kappaTry)
- Ser8 (Ser8)
- Ser12 (Serine protease 12)
- CG4053 (uncharacterized protein)
- CG31266 (uncharacterized protein)
- CG16749 (uncharacterized protein)
- ste24a (prenyl protease type I)
- etaTry (etaTrypsin)
- snk (snake)
- spirit (Serine Protease Immune Response Integrator)

Genes annotated directly: enables, ISS; IBA (5):
- CG9240 (uncharacterized protein)
- Prosbeta2R1 (Proteasome beta2 subunit-related 1)
- Prosbeta2R2 (Proteasome beta2 subunit-related 2)
- Prosbeta5R1 (Proteasome beta5 subunit-related 1)
- Prosbeta5R2 (Proteasome beta5 subunit-related 2)

Further genes annotated to more specific terms (274):
CG18754, CG17134, thetaTry, CG10405, CG11841, Kul, CG33458, Pgcl, CG32374, sol, CG17572, CG3355, Nep6, CG30371, CG11836, CG43742, betaTry, stl, S1P, CG30187, CG30098, CG8728, CG12133, CG5715, CG6696,
CG14780, YME1L, ea, Invadolysin, CG10280, Send2, CG13430, Jon99Fi, tpr, CG8299, Dronc, CG30083, CG11668, CG33461, yip7, CG9372, CG11664, CG31954, CalpB, Swim, Spg7, Acer, CG5355, CG18180, CG31928,
CG1773, CG6041, CG10472, Nepl18, Decay, CG33226, CG5131, CG8172, CG3700, CG11911, CtsL2, Nepl15, Jon44E, Sse, CG30082, rngo, UQCR-C1, velo, CG7542, CG30025, CG32269, CG4914, CG11842, CG34290, CG8170,
Nep7, Jon65Aiv, CG3916, Phae2, psh, CG16710, S2P, CG3795, AdamTS-B, gammaTry, CtsK2, Spp, Atg4b, CtsL3, CG15255, grass, CG6048, CG17571, CG8952, CG1440, mh, CG11912, AdamTS-A, Hayan, cathD,
CG11037, CtsK1, Afg3l2, Mmp1, Try29F, Strica, CG6974, Nepl16, CG8329, CG1299, CG15254, CG30289, teq, Fur1, CtsF, Send1, CG6763, modSP, CG33159, CG4927, CG13423, CG1304, CG7631, CG6592, CG7432,
CG33128, CG18636, CG30287, CG7791, CG32523, CG33459, Lon, tok, Jon99Ciii, Damm, CG32260, CG31681, Jon74E, CG3505, HtrA2, CG9733, twr, CG43336, CG10588, CG43335, CG6865, Jon65Ai, Nrd1, CG11313, kuz,
CG32376, tld, Drice, CG12256, CG5909, CalpA, CG4815, rho-6, CG31219, CG10041, amon, CG31661, Corin, CG7829, Fur2, CG3107, CG7142, Sp7, CG3650, CG30031, CG17283, epsilonTry, Jon25Bii, CG16998, CG10232,
CG11192, ClpP, CG34458, Bace, CG13318, Phae1, Nepl19, CtsL1, deltaTry, ndl, CG34409, Sp212, CG31220, CG17234, pira, Nepl21, Ide, CG11865, CG6508, CG11843, frma, CG10587, CG14642, CG10469, Atg4a,
CG10663, Nepl5, Erasp, CG33160, Nep5, CG30088, Nepl4, Ser7, Nep1, CG30288, CG32271, CG15253, CG30002, CG30414, CtsB, ru, CG33462, Meltrin, Jon65Aii, CG5863, CG14892, CG32270, CG3589, Sb, CG31200,
SppL, CG2528, CG8870, CG30087, lambdaTry, CG10104, CG6462, sona, Dcp-1, Dredd, CG9737, CG30091, CG30283, alphaTry, CG4613, CG31926, CG5860, CG33460, CG9294, rho-4, CG9676, stet, CG10764, CG14227, CtsL4,
CG30375, rho, CG11529, Np, Nep3, CG43110, flz, CG30286, l(2)k05911, CG32277, Jon66Cii, CG17404, CG14760, CG18179, Sems, CG32755, CG13744, gd, PIG-K, Jon99Cii, CG18735, Tace, TppII, Ser6

GO term: endopeptidase activity
Catalysis of the hydrolysis of internal, alpha-peptide bonds in a polypeptide chain.
Identifier: GO:0004175
Parent terms: is a peptidase activity
Child terms with annotated genes: aspartic-type endopeptidase activity (17); cysteine-type endopeptidase activity (27); metalloendopeptidase activity (58); serine-type endopeptidase activity (215); threonine-type endopeptidase activity (8); signal peptidase activity (7); oligopeptidase activity (2)
